# abnormality of the fingernails

Organism: Homo sapiens
Source: Harmonizome dataset HPO Gene-Disease Associations
Set type: phenotype
Association: gene-phenotype associations by mapping disease genes to disease phenotypes
Measurement: association by data aggregation

An abnormality of the fingernails. (Human Phenotype Ontology, HP_0001231)

Genes (135):
TBL2, EBP, SLC35D1, LIMK1, RTEL1, RMRP, IL11RA, GJB6, LIG4, CTC1, HRAS, MMP1, EDAR, TRAF3IP2, COL17A1, KRT14, TINF2, GPC3, WASHC5, MSX1, KRT6A, RAG2, LMNA, GNA11, TERT,
ADA, CHD7, EVC2, EDARADD, WNK1, CARD14, LMX1B, NOP10, WNT5A, KIF22, KRAS, SEMA3E, SHOC2, COL7A1, TRAF6, ITGB4, TBX3, SETBP1, IKBKG, PLEC, GLI3, USB1, UBA1, RAG1, IL2RG,
IL7R, LAMB3, RFC2, GDF5, NECTIN1, CASR, ROR2, GTF2IRD1, ZMPSTE24, IL17RA, WDR19, NSUN2, NFIX, PITX1, SCN9A, IFT122, DKC1, EVC, SLC39A4, GJB2, COL11A1, HPGD, KRT1, TRPV3, LBR,
DCLRE1C, STAT3, INSR, GPC4, CCDC22, LRP4, NHP2, GTF2I, EZH2, KIF1A, KRT17, AIRE, NSD1, MAP2K1, CLEC7A, KCTD1, PEPD, DLX3, CARD9, ELN, WNT10A, KRT6B, STAT1, MAP2K2, NOTCH2,
TP63, WDR35, CTSC, NSDHL, BMPR1B, GJA1, LAMC2, BAZ1B, TERC, BRAF, PTDSS1, SAT1, KRT5, IFT43, CTSK, FAM111A, KRT16, MBTPS2, LAMA3, FERMT1, IL17F, BMPER, PLCD1, WRAP53, KRT9,
TFAP2A, SOST, WNT7A, SRCAP, CLIP2, SLCO2A1, RETREG1, BMP4, EFNB1, AIP

Link: http://compbio.charite.de/hpoweb/showterm?id=HP:0001231
